microRNA set: UCA1
Species: Homo sapiens
Database: miEAA, miRTarBase mature

microRNAs (3):
- hsa-miR-16-5p
- hsa-miR-204-5p
- hsa-miR-27b-3p
